Organism: Homo sapiens
Source: Enrichr library IDG Drug Targets 2022
Set type: protein targets of a drug or compound
Resource: https://drugcentral.org/

Genes (20):
- AOX1 (aldehyde oxidase 1)
- AR (androgen receptor)
- SLC6A3 (solute carrier family 6 member 3)
- ESR2 (estrogen receptor 2)
- ESR1 (estrogen receptor 1)
- SLC6A2 (solute carrier family 6 member 2)
- ADORA2A (adenosine A2a receptor)
- SLC6A4 (solute carrier family 6 member 4)
- SLC22A2 (solute carrier family 22 member 2)
- SLC47A2 (solute carrier family 47 member 2)
- HTR4 (5-hydroxytryptamine receptor 4)
- SLC47A1 (solute carrier family 47 member 1)
- SHBG (sex hormone binding globulin)
- OPRM1 (opioid receptor mu 1)
- OPRK1 (opioid receptor kappa 1)
- NR1I3 (nuclear receptor subfamily 1 group I member 3)
- PGR (progesterone receptor)
- ALOX15 (arachidonate 15-lipoxygenase)
- ADORA3 (adenosine A3 receptor)
- NR3C1 (nuclear receptor subfamily 3 group C member 1)

Gene list: Ethinylestradiol
